Organism: Homo sapiens
Source: Enrichr library DisGeNET
Set type: genes associated with a disease
Resource: https://www.disgenet.org

Genes (43):
KDM6A, COL1A1, PRDM5, B3GALT6, ESCO2, NFIX, CANT1, TRMT5, H19, ZNF469, KMT2D, CRTAP, HGD, DSE, MVK, CTSK, TGFBR1, ALPL, ADAMTS2, TGFBR2, ABCC6, HSPG2, P4HB, SLC39A13, WNT1,
CHST14, FKBP10, PPIB, PYCR1, FBN1, IGF2, COL5A1, TGFB3, SEC24D, PLOD1, SLC26A2, KIFBP, SERPINH1, COL5A2, C1R, RMRP, XYLT1, COL1A2

Gene list: Blue sclera
